Macrophage, Skin
Mus musculus, CellMarker 2.0

Cell Ontology: CL:0000235
Papers: The Molecular Anatomy of Mouse Skin during Hair Growth and Rest. Cell stem cell 2020 (PMID 32109378) | Single-cell RNA-Seq reveals the transcriptional landscape and heterogeneity of skin macrophages in Vsir -/- murine psoriasis. Theranostics 2020 (PMID 32929361) | The serine proteases dipeptidyl-peptidase 4 and urokinase are key molecules in human and mouse scar formation. Nature communications 2021 (PMID 34716325) | Single-cell analysis of skin immune cells reveals an Angptl4-ifi20b axis that regulates monocyte differentiation during wound healing. Cell death & disease 2022 (PMID 35210411)
Tissue: Skin
Condition: normal

Marker genes (12):
- Aif1 (allograft inflammatory factor 1): experiment (PMID 34716325)
- C1qa (complement component 1, q subcomponent, alpha polypeptide): experiment (PMID 32109378)
- Ccl6 (C-C motif chemokine ligand 6): experiment (PMID 32109378)
- Cd209f (CD209f antigen): experiment (PMID 32109378)
- Emilin2 (elastin microfibril interfacer 2): experiment (PMID 32109378)
- F4: experiment (PMID 35210411)
- H2 (histocompatibility-2, MHC): experiment (PMID 35210411)
- Ifit1 (interferon-induced protein with tetratricopeptide repeats 1): experiment (PMID 32929361)
- Ly6c2 (lymphocyte antigen 6 family memberC2): experiment (PMID 32109378)
- Lyz1 (lysozyme 1): experiment (PMID 32109378)
- Rsad2 (radical S-adenosyl methionine domain containing 2): experiment (PMID 32929361)
- Zfp120 (zinc finger protein 120): reported as F80; experiment (PMID 35210411)
